Pathway: Pyruvate metabolism
Species: Homo sapiens
Database: PANTHER Pathway, Enrichment Map gene sets
Identifier: P02772

Genes (10):
- ACLY (ATP citrate lyase)
- CLYBL (citramalyl-CoA lyase)
- CS (citrate synthase)
- ME1 (malic enzyme 1)
- PC (pyruvate carboxylase)
- PCK1 (phosphoenolpyruvate carboxykinase 1)
- PDHA1 (pyruvate dehydrogenase E1 subunit alpha 1)
- PDHA2 (pyruvate dehydrogenase E1 subunit alpha 2)
- PKLR (pyruvate kinase L/R)
- PKM (pyruvate kinase M1/2)
